Organism: Aspergillus nidulans FGSC A4
Source: Gene Ontology annotations
Aspect: molecular function
Evidence codes: IBA biological aspect of ancestor; IEA electronic annotation; ISS sequence or structural similarity

Genes annotated directly (2):
- grc3: enables, IBA; IEA; ISS
- clp1: enables, IBA; IEA

Further genes annotated to more specific terms (2):
ANIA_01296 ANIA_05751

GO term: polynucleotide 5'-hydroxyl-kinase activity
Catalysis of the reaction: NTP + 5'-dephosphopolynucleotide = NDP + 5'-phosphopolynucleotide. The polynucleotide may be DNA or RNA.
Identifier: GO:0051731
Synonyms: 5'-dephosphopolynucleotide kinase activity; 5'-hydroxyl polynucleotide kinase activity; polynucleotide 5'-hydroxy-kinase activity; polynucleotide 5'-hydroxyl kinase (phosphorylating) activity
Parent terms: is a phosphotransferase activity, alcohol group as acceptor; is a nucleobase-containing compound kinase activity
Child terms with annotated genes: ATP-dependent polynucleotide 5'-hydroxyl-kinase activity (1); GTP-dependent polynucleotide 5'-hydroxyl-kinase activity (1)
